Set: Chromosome 16 trisomy
Species: Homo sapiens
Database: Enrichr library Rare Diseases AutoRIF Gene Lists
Set type: genes associated with a disease
Resource: https://amp.pharm.mssm.edu/geneshot/

Genes (160):
ABAT, ACD, ACTA1, ADM, AFP, ALDH1A1, AMACR, AMT, ANKRD11, APP, ARSA, ATP5PO, AURKA, BAD, BAX, BBS2, BCL2L1, BCR, BDNF, BRWD1, C3, CA1, CA2, CA3, CASP3,
CBFA2T2, CBFA2T3, CBFB, CBLN1, CBR1, CBS, CD33, CD34, CD4, CD44, CD5, CD68, CD69, CDH1, CEL, CHAT, CHL1, CHSY1, CISH, CNTN4, CNTN6, COL6A1, COL6A2, COMT, CPM,
CREBBP, CTCF, CTRB1, CTRB2, DDIT3, DONSON, DOP1B, DYRK1A, ERG, ETS2, EWSR1, EZH2, FAM3B, FANCA, FAS, FLI1, FLT3, FOXC2, FOXF1, FTO, FUS, GAP43, GATA1, GET1, GFAP,
GLIS2, GRIN2A, GSTP1, HMGN1, IFNAR1, IFNAR2, IFNGR2, IGF1R, IGF2, IL10RB, INA, INS, ITGB8, ITSN1, JAK2, JUNB, KCNJ15, KCNJ6, KIT, KRAS, LITAF, LYVE1, MAG, MAP2, MAPK8,
MECP2, MLH1, MLN, MORC3, MOS, MRPL39, MRPS6, MTOR, MX1, MX2, MYC, MYH1, MYH11, NDE1, NFATC1, NGF, NRAS, NUP98, PAX2, PAXBP1, PCP4, PDGFRB, PFKL, PGD, PGP,
PML, PMM2, PSEN1, PTER, RAD51, RBFOX1, RCAN1, REN, RP1, RPGRIP1L, RUNX1, S100B, SACS, SETD4, SIM1, SIM2, SLC5A3, SLC6A2, SOD1, SPG7, SRI, STAT1, STS, SYCP3, TBATA,
TF, TIAM1, TMEM50B, TMPRSS2, TP53, TRAP1, VIP, WT1, XRCC3, ZNF423
